vesicle budding from membrane
Homo sapiens, Gene Ontology annotations

The evagination of a membrane, resulting in formation of a vesicle.

Identifier: GO:0006900
Synonyms: membrane evagination; vesicle biosynthesis; vesicle formation
Parent terms: is a vesicle organization; is a membrane organization; part of vesicle-mediated transport
Child terms with annotated genes: vesicle coat assembly (40); COPI-coated vesicle budding (7); Golgi vesicle budding (10); synaptic vesicle budding (12); intralumenal vesicle formation (2); COPII-coated vesicle budding (44)
Aspect: biological process
Evidence codes: IBA biological aspect of ancestor; IDA direct assay; IEA electronic annotation; IGI genetic interaction; IMP mutant phenotype; ISS sequence or structural similarity

Genes annotated directly (9):
- ANXA2 (annexin A2): involved in, IMP PMID:23861394
- AP2M1 (adaptor related protein complex 2 subunit mu 1): involved in, IMP (occurs in clathrin-coated endocytic vesicle) PMID:25898166
- CERS2 (ceramide synthase 2): involved in, IEA
- CHMP4A (charged multivesicular body protein 4A): involved in, IGI with UniProtKB:Q9CX00 PMID:18209100; IMP PMID:18209100; IBA
- FNBP1L (formin binding protein 1 like): involved in, IDA PMID:20730103
- PICALM (phosphatidylinositol binding clathrin assembly protein): involved in, IMP (occurs in clathrin-coated endocytic vesicle) PMID:25898166; IBA
- S100A10 (S100 calcium binding protein A10): involved in, IDA PMID:23861394
- VPS4A (vacuolar protein sorting 4 homolog A): involved in, IMP PMID:15075231
- WASL (WASP like actin nucleation promoting factor): involved in, ISS

Genes annotated directly: involved in, IBA (7):
CHMP4B, CHMP4BP1, CHMP4C, CHMP5, CHMP6, CHMP7, SNAP91

Further genes annotated to more specific terms (71):
LRRK2, SEC31A, AP3D1, CSNK1D, TRAPPC13, CUL3, ARF1, SEC23B, SAR1A, TRAPPC10, SNX3, MYO18A, RAB1A, SEC23A, AP1G1, TRAPPC4, DNM3, AP3S1, AP3B2, MX1, TRAPPC2B, SEC24C, DNM2, TRAPPC6B, TRAPPC2,
TMED2, AP3S2, RILP, PRKCI, SEC24D, TRAPPC12, VAPB, MIA3, MIA2, PDCD6, MX2, SAR1B, DNM1, MAPK15, SEC13, SEC31B, VAPA, GOLPH3, TRAPPC8, TMED9, ARFGAP3, SCAP, PEF1, TFG, PPP6C,
TRAPPC6A, SEC24A, KLHL12, BTBD8, SEC24B, GOLPH3L, TRAPPC1, PREB, TRAPPC9, TRAPPC5, ARFGAP2, CIDEB, SURF4, TMED10, TRAPPC2L, AP3M2, TRAPPC11, TBC1D20, GBF1, SEC16A, TRAPPC3
